LPS vs 37°C
Homo sapiens, Enrichr library Enrichr Users Contributed Lists 2020

Set type: gene lists contributed by users
Resource: https://maayanlab.cloud/Enrichr

Genes (42):
- PLD1 (phospholipase D1)
- EDN1 (endothelin 1)
- NEDD4L (NEDD4 like E3 ubiquitin protein ligase)
- DENND4A (DENN domain containing 4A)
- IL1A (interleukin 1 alpha)
- BCL2L1 (BCL2 like 1)
- ZBTB10 (zinc finger and BTB domain containing 10)
- CCL4L1 (C-C motif chemokine ligand 4 like 1)
- IL6 (interleukin 6)
- TRAF4 (TNF receptor associated factor 4)
- SAMD1 (sterile alpha motif domain containing 1)
- REPIN1 (replication initiator 1)
- PI4K2B (phosphatidylinositol 4-kinase type 2 beta)
- CLSPN (claspin)
- HS3ST3B1 (heparan sulfate-glucosamine 3-sulfotransferase 3B1)
- CCL4 (C-C motif chemokine ligand 4)
- LRRC8D (leucine rich repeat containing 8 VRAC subunit D)
- TMEM52B (transmembrane protein 52B)
- IL23A (interleukin 23 subunit alpha)
- COPS4 (COP9 signalosome subunit 4)
- SLC2A6 (solute carrier family 2 member 6)
- TGFBR3 (transforming growth factor beta receptor 3)
- EGR2 (early growth response 2)
- NFKB1 (nuclear factor kappa B subunit 1)
- OSBPL6 (oxysterol binding protein like 6)
- TNFSF15 (TNF superfamily member 15)
- RASGRP1 (RAS guanyl releasing protein 1)
- EPM2AIP1 (EPM2A interacting protein 1)
- CTDSPL (CTD small phosphatase like)
- XBP1 (X-box binding protein 1)
- POLR3C (RNA polymerase III subunit C)
- GRAMD1A (GRAM domain containing 1A)
- CD160 (CD160 molecule)
- SLAMF7 (SLAM family member 7)
- CSF3 (colony stimulating factor 3)
- CCL4L2 (C-C motif chemokine ligand 4 like 2)
- MAP3K8 (mitogen-activated protein kinase kinase kinase 8)
- NFKBIZ (NFKB inhibitor zeta)
- IL1B (interleukin 1 beta)
- KCNJ2 (potassium inwardly rectifying channel subfamily J member 2)
- GPR132 (G protein-coupled receptor 132)
- PTGER2 (prostaglandin E receptor 2)
